Organism: Homo sapiens
Source: ChEA3 tissue library, pancreas
Content: genes co-expressed with the factor in samples of this tissue

Co-expressed genes (300):
AC009961.5, SPACA4, MYO7B, CCDC191, AC007326.1, RBM41, AC073657.1, GFUS, RP11-419C5.2, ERN2, ZNF432, ZNF321P, BICDL2, AC004953.1, AC141586.5, PTPN18, PRKRIP1, RP11-231C14.4, AKAP9, SP100, KNOP1, TRPM4, OFD1, RP11-1264N5.1, MOGAT1,
AC092933.4, SP140L, BAZ2B, CAPN8, RPS2P44, PHF14, LRRFIP1, SLC26A8, MSH5, ZNF587, CNKSR1, AC073410.1, GCC2, ZNF7, ANKS3, CYP2C9, NPIPB3, RAB4B, RP1-308E4.1, NFKBID, ANKRD36C, CYP3A5, RRN3P3, SPIRE2, PGGHG,
ZNF440, VPS9D1, CTB-159G17.3, SEC16B, ADCK5, CA3, FAM156B, CDK10, SACK1E, CCDC146, SULT1A3, HSH2D, POU5F1, AC018442.1, PALM3, NPIPB5, CTD-2583A14.11, NPIPA7, SRSF11, RP11-533K9.3, D2HGDH, RP11-1396O13.2, DGAT1, ELMOD3, BOD1L1,
AC093838.4, TMC5, AC005086.2, RPS15AP10, DYNC2I1, ROCK1, MLPH, ZC3H13, PHB1P19, ARHGAP8, KIFC2, CWC25, PPP1R16A, CLDN15, NECTIN4-AS1, CASP8, RP13-104F24.3, AC093826.1, ERICH1, ENPP7P8, RBM25, GOLGB1, TRIM22, ASCC2, SPDYE10,
ZNF236, DZIP1L, SPACA6, CLNK, NKTR, BLNK, SPDYE5, ANKRD11, ARID4A, RP11-616K22.1, E4F1, RP5-867C24.1, LLGL2, SDHAP1, CYP46A1, NSRP1, RDH13, RASAL1, PTK6, ZNF707, RP11-139K1.2, AGAP5, RP11-484D2.3, FUT6, ZNF345,
CFAP44, CPSF1, PERM1, SLC12A9, RESF1, RSF1, GPATCH1, AL691477.1, RPL7L1P12, SFSWAP, CEP135, EEF1A1P3, ERCC5, CRACR2B, SRRM1, GLI4, ZNF671, EPS8L3, BDP1, SYNE2, CCDC57, PROSER3, NEK8, ESRP2, ARHGEF1,
TCHP, XAF1, ST6GALNAC4P1, EPS8L1, RP11-216N14.7, TCF25, TMEM86B, TRIM31, PRRT2, HSD11B2, AC007000.10, CDC37, PRKD2, AC004824.1, AC004824.2, LA16C-431H6.6, ZNF544, SPDYE16, KLF17P1, RPSAP36, TRMT1, PHB1P8, PHKG2, ZNF69, GPR132,
RP13-130D24.1, ZNF841, SCAF11, PLEKHN1, GOLGA4, SETDB1, THAP12P7, HSF4, FBXL12, DGKA, FCSK, BPTF, ZNF701, NBPF11, RECQL5, GSDMB, RP11-229P13.2, TMC4, ZNF276, RP11-678L1.1, PRR5, RP11-793H13.10, RP11-568K15.1, AL049794.1, ARL17B,
AC159540.14, AGAP6, RP11-526A4.1, WASH7P, PLEKHM1P1, AMT, NAPRT, ITSN2, RP11-271C24.3, TTC21A, ARID4B, RP11-454F8.2, SLC6A3, ZNF320, RAB40C, CLUHP3, ATAD5, ELMO3, FNBP4, PNPLA2, BAIAP2L2, NBPF19, CENPT, RP11-644F5.10, LY6G5B,
WDR90, UBE2Q2P1, NCOR1, RP11-155N3.4, AC004980.10, ZNF829, RP11-795F19.5, SLC4A1AP, RPS3AP26, KMT5C, CLASRP, KCNN4, NBPF14, GPT, CTD-2179L22.1, LIME1, WASHC1, KCNK6, SIRT7, RP11-416K24.1, STX4, AFG3L1P, RP13-104F24.1, FAM178B, RHOT2,
ANKMY1, RABEP2, RIPK3, ZNF808, GPR82, RP11-34P13.15, TSEN54, NEK3, ENOSF1, TRIM38, CSPP1, PPP1R12A, CEP290, KCNE3, PRPF38B, TMEM63A, LAT, ZRSR2, FO538757.1, NR1I2, STXBP2, ZFTRAF1, SCAPER, PRSS22, ATG4B,
DDX55, LRRCC1, MLKL, NFATC2IP, RP11-496H1.1, UBALD1, SLTM, COX6CP1, GNL3L, NEMF, BCL2L14, SPDYE1, GPAA1P2, PRRC2C, GDPD3, ADAM1B, LUC7L, EGFL8, PHF20L1, RP5-1041C10.3, DENND3, RP11-274B21.3, RP11-252A24.2, SH2D3A, AC006978.6

Transcription factor: ZNF600 (zinc finger protein 600)
